CTCF_bronchial epithelial cell_hg19_1
Homo sapiens, Harmonizome dataset ENCODE Transcription Factor Binding Site Profiles

Set type: transcription factor binding site profile
Association: gene-transcription factor binding site profile associations by binding of transcription factor near transcription start site of gene in cell line
Measurement: transcription factor DNA-binding by ChIP-seq

Genes (2163):
A2ML1, A4GALT, AAA1, AAAS, AADAC, AADAT, AAK1, AAMDC, AAMP, AANAT, AARD, AARS2, AARSD1, AASDH, AASDHPPT, AASS, AATF, ABCA1, ABCA15P, ABCA17P, ABCA2, ABCA3, ABCB10, ABCB6, ABCB7,
ABCB8, ABCC1, ABCC10, ABCC3, ABCC4, ABCC5, ABCD1, ABCD2, ABCD4, ABCE1, ABHD1, ABHD11, ABHD12, ABHD13, ABHD14A, ABHD14A-ACY1, ABHD14B, ABHD15, ABHD17B, ABHD17C, ABHD18, ABHD3, ABHD4, ABHD5, ABHD6,
ABHD8, ABI1, ABI2, ABLIM3, ABO, ABR, ABT1, ABTB2, ABTB3, ACAA1, ACACA, ACAD10, ACAD11, ACAD8, ACADL, ACADM, ACADS, ACADVL, ACAP3, ACAT1, ACBD3, ACBD4, ACBD5, ACBD6, ACBD7,
ACCS, ACD, ACER2, ACER3, ACHE, ACIN1, ACKR3, ACLY, ACO2, ACOT1, ACOT11, ACOT13, ACOT2, ACOT4, ACOT7, ACOX1, ACP2, ACP5, ACSF2, ACSL3, ACSM1, ACSS2, ACTA2, ACTB, ACTL10,
ACTL6A, ACTL8, ACTN1, ACTR1A, ACTR1B, ACTR3, ACTR3B, ACTR3C, ACTR8, ACTRT3, ACVR1, ACVR1C, ACVR2A, ACVRL1, ACY1, ACYP1, ACYP2, ADA, ADAM12, ADAM15, ADAM17, ADAM23, ADAM28, ADAM32, ADAM8,
ADAM9, ADAMTS1, ADAMTS10, ADAMTS15, ADAMTS16, ADAMTS17, ADAMTS19, ADAMTS2, ADAMTS3, ADAMTS5, ADAMTS7, ADAMTS8, ADAMTS9, ADAMTS9-AS2, ADAMTSL2, ADAMTSL3, ADAMTSL4, ADAMTSL5, ADAP1, ADAR, ADARB1, ADCK1, ADCK2, ADCK5, ADCY1,
ADCY4, ADCY5, ADCY6, ADCY8, ADCY9, ADD2, ADGRA3, ADGRB2, ADGRE5, ADGRG3, ADGRG6, ADGRL1, ADGRL2, ADIPOR1, ADIPOR2, ADIRF, ADISSP, ADK, ADM, ADM5, ADNP, ADORA1, ADORA2B, ADPGK, ADPRM,
ADPRS, ADRA1A, ADRA1B, ADRA1D, ADRA2A, ADRA2B, ADRA2C, ADRB2, ADRB3, ADRM1, ADSL, ADSS1, ADSS2, AFAP1, AFAP1L2, AFF1, AFG3L1P, AFG3L2, AFMID, AFP, AFTPH, AGA, AGAP1, AGAP11, AGAP2,
AGAP3, AGBL2, AGBL3, AGBL5, AGFG1, AGK, AGL, AGMAT, AGO1, AGO2, AGO3, AGPAT2, AGPAT5, AGPS, AGRN, AGTPBP1, AGTRAP, AHCTF1, AHCY, AHCYL1, AHCYL2, AHDC1, AHI1, AHNAK, AHSA1,
AHSA2P, AIF1L, AIFM2, AIFM3, AIG1, AIMP2, AIP, AIPL1, AIRIM, AJAP1, AJM1, AJUBA, AK3, AK4, AK5, AK9, AKAP1, AKAP5, AKAP7, AKAP8, AKAP8L, AKIRIN1, AKIRIN2, AKR1A1, AKR1B1,
AKR1B15, AKR1C2, AKR7A2, AKT1, AKTIP, ALAD, ALCAM, ALDH16A1, ALDH1A2, ALDH1B1, ALDH1L1, ALDH3A2, ALDH4A1, ALDH5A1, ALDH6A1, ALDH7A1, ALDH9A1, ALDOC, ALG10, ALG10B, ALG11, ALG13, ALG2, ALG3, ALG5,
ALG6, ALG8, ALG9, ALK, ALKBH1, ALKBH2, ALKBH3, ALKBH4, ALKBH5, ALKBH8, ALMS1, ALOX12P2, ALOX5, ALOXE3, ALPK3, ALPL, ALS2, ALS2CL, AMACR, AMD1, AMDHD1, AMDHD2, AMER1, AMER3, AMFR,
AMIGO2, AMIGO3, AMMECR1L, AMN1, AMOTL1, AMOTL2, AMPD3, AMPH, AMZ1, AMZ2, ANAPC1, ANAPC10, ANAPC13, ANAPC2, ANAPC4, ANAPC5, ANAPC7, ANG, ANGEL1, ANGPT1, ANGPTL4, ANGPTL5, ANK3, ANKAR, ANKEF1,
ANKFY1, ANKH, ANKHD1, ANKHD1-EIF4EBP3, ANKIB1, ANKK1, ANKLE1, ANKLE2, ANKMY1, ANKRD10, ANKRD11, ANKRD12, ANKRD13B, ANKRD13C, ANKRD13D, ANKRD16, ANKRD17, ANKRD18A, ANKRD18B, ANKRD18DP, ANKRD19P, ANKRD2, ANKRD20A11P, ANKRD20A2P, ANKRD20A3P,
ANKRD20A4P, ANKRD20A5P, ANKRD20A8P, ANKRD22, ANKRD26, ANKRD27, ANKRD28, ANKRD30BL, ANKRD31, ANKRD33, ANKRD36, ANKRD36B, ANKRD37, ANKRD39, ANKRD42, ANKRD44, ANKRD45, ANKRD46, ANKRD49, ANKRD50, ANKRD52, ANKRD53, ANKRD6, ANKRD63, ANKRD65,
ANKRD9, ANKS1A, ANKS6, ANLN, ANO3, ANO5, ANO6, ANO9, ANOS1, ANP32B, ANP32E, ANTXR1, ANTXR2, ANTXRL, ANXA11, ANXA2, ANXA2P2, ANXA2R, ANXA3, ANXA4, ANXA5, ANXA7, AOC2, AOX1, AP1AR,
AP1B1P1, AP1G2, AP1M1, AP1S2, AP1S3, AP2A2, AP2M1, AP3B1, AP3B2, AP3M1, AP3M2, AP3S1, AP4B1, AP4E1, AP4M1, AP4S1, AP5M1, AP5S1, APAF1, APBA1, APBA3, APBB1, APBB2, APBB3, APC,
APCDD1, APEH, API5, APLF, APLN, APLP2, APMAP, APOA1, APOA5, APOB, APOBEC3B, APOBEC3C, APOBEC3G, APOBEC3H, APOD, APOE, APOL2, APOL4, APOLD1, APOM, APOO, APP, APPL2, APRT, AQP10,
AQP11, AQP3, AQP6, AQP7, AQR, ARAF, ARAP1, ARAP2, ARC, ARF1, ARF3, ARF4, ARF5, ARF6, ARFGAP1, ARFGAP2, ARFGAP3, ARFGEF2, ARFIP1, ARFRP1, ARG2, ARHGAP11B, ARHGAP12, ARHGAP17, ARHGAP19,
ARHGAP19-SLIT1, ARHGAP20, ARHGAP21, ARHGAP22, ARHGAP24, ARHGAP26, ARHGAP27, ARHGAP29, ARHGAP4, ARHGAP40, ARHGAP42, ARHGDIA, ARHGEF1, ARHGEF12, ARHGEF16, ARHGEF17, ARHGEF18, ARHGEF2, ARHGEF26, ARHGEF26-AS1, ARHGEF28, ARHGEF3, ARHGEF37, ARHGEF39, ARHGEF40,
ARID1B, ARID2, ARID3C, ARID4B, ARID5A, ARID5B, ARIH1, ARIH2, ARIH2OS, ARK2N, ARL15, ARL16, ARL2, ARL2-SNX15, ARL2BP, ARL3, ARL4A, ARL4C, ARL5C, ARL6, ARL6IP1, ARL6IP4, ARL6IP6, ARL8B, ARMC1,
ARMC10, ARMC12, ARMC5, ARMC6, ARMC8, ARMCX4, ARMCX5, ARMCX5-GPRASP2, ARMCX6, ARMH4, ARPC1A, ARPC3, ARPC4, ARPC4-TTLL3, ARPC5, ARPC5L, ARPP19, ARRB1, ARRB2, ARRDC1-AS1, ARRDC3, ARSA, ARSB, ARSI, ARSJ,
ARSK, ART4, ARTN, ARV1, ARVCF, ASAH1, ASAH2B, ASAP1, ASAP2, ASAP3, ASB13, ASB3, ASB6, ASB7, ASB8, ASB9P1, ASCL2, ASCL4, ASF1A, ASF1B, ASGR1, ASH1L, ASIC1, ASL, ASNS,
ASNSD1, ASPG, ASPHD1, ASPSCR1, ASRGL1, ASS1, ASTL, ASTN2, ASXL1, ASXL2, ASXL3, ATAD1, ATAD2, ATAD2B, ATAD3A, ATE1, ATF1, ATF2, ATF4, ATF7IP, ATG101, ATG12, ATG13, ATG16L1, ATG16L2,
ATG3, ATG4A, ATG4C, ATG5, ATG7, ATIC, ATL1, ATL2, ATL3, ATM, ATMIN, ATN1, ATOH7, ATOX1, ATP10D, ATP11A, ATP12A, ATP13A1, ATP13A2, ATP1A1, ATP1B1, ATP1B2, ATP1B3, ATP2A1, ATP2A2,
ATP2A3, ATP2B4, ATP2C2, ATP5F1D, ATP5F1E, ATP5MC1, ATP5MC2, ATP5MC3, ATP5ME, ATP5MF, ATP5MF-PTCD1, ATP5MG, ATP5MJ, ATP5PD, ATP5PF, ATP5PO, ATP6AP1, ATP6V0A1, ATP6V0B, ATP6V0CP3, ATP6V0D1, ATP6V0E1, ATP6V0E2, ATP6V1A, ATP6V1B2,
ATP6V1C1, ATP6V1D, ATP6V1E1, ATP6V1F, ATP6V1G1, ATP6V1G2, ATP7A, ATP7B, ATP8A1, ATP8B2, ATP8B3, ATP8B5P, ATP9A, ATP9B, ATPAF1, ATPAF2, ATR, ATRAID, ATRIP, ATRN, ATRNL1, ATXN1, ATXN10, ATXN1L, ATXN2L,
ATXN3, ATXN7L1, ATXN7L2, ATXN7L3, ATXN7L3B, AUH, AUP1, AURKA, AURKAIP1, AVPI1, AVPR1A, AVPR1B, AXIN1, AXIN2, AZGP1P1, AZI2, AZIN1, B2M, B3GALNT1, B3GALNT2, B3GALT4, B3GALT6, B3GAT2, B3GAT3, B3GLCT,
B3GNT2, B3GNT5, B3GNT7, B3GNT8, B3GNT9, B4GALNT1, B4GALNT2, B4GALT1, B4GALT3, B4GALT4, B4GALT5, B4GALT6, B4GALT7, B9D1, BAALC, BAALC-AS2, BACC1, BACE2, BACH2, BAD, BAG1, BAG2, BAG3, BAHD1, BAIAP2,
BAIAP2L1, BAK1, BAMBI, BANF1, BANK1, BANP, BAP1, BARX2, BASP1, BATF2, BATF3, BAZ1A, BAZ1B, BAZ2A, BAZ2B, BBIP1, BBOX1, BBS10, BBS12, BBS2, BBS4, BBS5, BBX, BCAM, BCAP29,
BCAP31, BCAR3, BCAS3, BCAS4, BCAT1, BCAT2, BCDIN3D, BCL11A, BCL11B, BCL2, BCL2L1, BCL2L10, BCL2L11, BCL2L12, BCL2L13, BCL2L14, BCL3, BCL6B, BCL7B, BCL7C, BCL9L, BCLAF1, BCO2, BCORP1, BCR,
BCRP2, BCS1L, BDH2, BDKRB1, BDKRB2, BDNF, BDNF-AS, BDP1, BECN1, BEND3, BEND6, BEST1, BEST4, BEX5, BHLHE40, BHLHE41, BHMT, BICC1, BICD1, BICD2, BICDL1, BICDL2, BICDL3P, BIK, BIN1,
BIRC2, BIRC3, BIRC6, BIRC7, BIVM, BKGD, BLID, BLM, BLOC1S1, BLOC1S1-RDH5, BLOC1S2, BLOC1S3, BLOC1S4, BLOC1S5, BLOC1S5-TXNDC5, BLOC1S6, BLVRB, BMAL2, BMF, BMI1, BMP1, BMP2, BMP2K, BMP8A, BMPER,
BMPR1A, BMPR1B, BMPR2, BNC2, BNIP1, BNIP2, BNIP3, BNIP3L, BOC, BOD1, BOD1L1, BOLA1, BOLA3, BOLA3-DT, BOLL, BORA, BORCS6, BORCS7, BORCS7-ASMT, BPGM, BPHL, BPI, BPIFA2, BPTF, BRAF,
BRAP, BRAT1, BRCA1, BRD3, BRD4, BRD7, BRD8, BRD9, BRF1, BRF2, BRI3, BRI3BP, BRIX1, BRME1, BRMS1, BRMS1L, BRPF1, BRPF3, BRSK2, BRWD1, BRWD1-AS1, BRWD3, BSCL2, BTBD1, BTBD17,
BTBD18, BTBD6, BTBD7, BTBD8, BTC, BTD, BTF3, BTG1, BTG2, BTG3, BTG4, BTN2A1, BTN2A2, BTN2A3P, BUB3, BUD13, BUD31, BYSL, BZW1, C10orf67, C10orf88, C10orf95, C11orf16, C11orf24, C11orf52,
C11orf58, C11orf71, C11orf86, C11orf87, C12orf42, C12orf56, C12orf57, C12orf71, C12orf75, C14orf119, C14orf132, C14orf39, C15orf40, C15orf61, C16orf86, C16orf95, C17orf100, C17orf107, C17orf58, C17orf75, C18ORF21, C18orf54, C19orf12, C19orf25, C19orf44,
C19orf73, C1GALT1, C1orf115, C1orf174, C1orf21, C1orf210, C1orf220, C1orf35, C1orf50, C1orf52, C1orf53, C1orf56, C1QB, C1QBP, C1QC, C1QL1, C1QL2, C1QL3, C1QL4, C1QTNF1, C1R, C1RL, C1RL-AS1, C1S, C20orf203,
C20orf96, C21orf58, C22orf23, C22orf46P, C2CD3, C2CD4A, C2CD4B, C2CD4D, C2CD5, C2orf66, C2orf68, C2orf69, C3orf18, C3orf36, C3orf38, C3orf49, C3orf52, C3orf70, C3orf80, C4orf36, C4orf46, C5orf15, C5orf63, C6orf120, C6orf132,
C6orf141, C6orf52, C6orf62, C6orf89, C7orf25, C7orf57, C8G, C8orf33, C8orf34, C8orf48, C8orf58, C8orf82, C9orf163, C9orf40, C9orf43, C9orf50, C9orf78, C9orf85, CA1, CA11, CA13, CA14, CA2, CA9, CAAP1,
CAB39, CAB39L, CABCOCO1, CABIN1, CABLES2, CABP1, CACFD1, CACHD1, CACNA1C, CACNA1D, CACNA1H, CACNA1S, CACNA2D1, CACNA2D2, CACNA2D3, CACNB3, CACTIN, CACYBP, CAD, CADM1, CADM2, CADPS2, CAGE1, CAHM, CALB2,
CALCB, CALCOCO2, CALM1, CALM2, CALR, CALR3, CAMK1D, CAMK2A, CAMK2D, CAMK2G, CAMK2N1, CAMKK1, CAMKK2, CAMKMT, CAMLG, CAMSAP3, CAMTA1, CAMTA2, CAND1, CANX, CAP1, CAPG, CAPN1, CAPN10, CAPN13,
CAPN15, CAPN5, CAPN7, CAPNS1, CAPRIN1, CAPRIN2, CAPZA1, CAPZA2, CAPZB, CARD9, CARINH, CARM1, CARNMT1, CARS1, CARS2, CASC15, CASC2, CASD1, CASK, CASKIN1, CASKIN2, CASP10, CASP2, CASP3, CASP6,
CASP7, CASP8, CAST, CASZ1, CATIP, CATSPER2P1, CATSPERD, CATSPERG, CATSPERT, CAV1, CAV2, CBL, CBLC, CBLL1, CBLN1, CBLN2, CBR4, CBS, CBX2, CBX3, CBX3P2, CBX4, CBX6, CBX8, CBY3,
CC2D1A, CC2D1B, CC2D2B, CCBE1, CCDC102A, CCDC107, CCDC110, CCDC112, CCDC117, CCDC12, CCDC122, CCDC124, CCDC127, CCDC137, CCDC14, CCDC142, CCDC144A, CCDC144BP, CCDC144CP, CCDC144NL, CCDC148, CCDC149, CCDC15, CCDC150, CCDC157,
CCDC159, CCDC163, CCDC171, CCDC175, CCDC178, CCDC18, CCDC180, CCDC184, CCDC24, CCDC25, CCDC38, CCDC39, CCDC40, CCDC42, CCDC43, CCDC47, CCDC51, CCDC59, CCDC6, CCDC63, CCDC66, CCDC69, CCDC7, CCDC71L, CCDC73,
CCDC8, CCDC80, CCDC82, CCDC83, CCDC85A, CCDC85B, CCDC85C, CCDC87, CCDC88A, CCDC88C, CCDC90B, CCDC92, CCDC93, CCDC97, CCDC9B, CCER1, CCKBR, CCL1, CCL20, CCL27, CCM2, CCN1, CCN2, CCNA1, CCNA2,
CCNB1, CCNB2, CCND1, CCND2, CCNDBP1, CCNE2, CCNF, CCNG1, CCNI2, CCNJ, CCNK, CCNL1, CCNL2, CCNO, CCNT1, CCNT2, CCNYL1, CCP110, CCPG1, CCR1, CCR10, CCR5, CCS, CCSAP, CCT2,
CCT3, CCT5, CCT6B, CCT7, CCZ1, CCZ1B, CD14, CD160, CD164, CD1B, CD1D, CD200, CD209, CD22, CD24, CD274, CD2AP, CD2BP2, CD300LG, CD320, CD38, CD44, CD47, CD55, CD58,
CD59, CD6, CD63, CD72, CD80, CD81, CD82, CD83, CD8A, CD9, CDADC1, CDAN1, CDC123, CDC14A, CDC14B, CDC16, CDC20, CDC20B, CDC25A, CDC25B, CDC26, CDC27, CDC34, CDC37, CDC37L1,
CDC40, CDC42BPA, CDC42BPB, CDC42BPG, CDC42EP1, CDC42EP2, CDC42EP3, CDC42EP4, CDC42SE1, CDC42SE2, CDC7, CDC73, CDCA3, CDCA4, CDCA7, CDCA7L, CDCA8, CDCP1, CDH1, CDH11, CDH13, CDH15, CDH2, CDH22, CDH23,
CDH24, CDH3, CDH4, CDH6, CDHR1, CDHR2, CDIN1, CDIP1, CDIPT, CDK10, CDK11A, CDK11B, CDK13, CDK14, CDK17, CDK18, CDK20, CDK2AP1, CDK3, CDK5, CDK5R1, CDK5RAP1, CDK5RAP3, CDK6, CDK8,
CDK9, CDKL4, CDKN1C, CDKN2A, CDKN2A-AS1, CDKN2AIP, CDKN2B, CDKN2B-AS1, CDKN2C, CDKN2D, CDKN3, CDNF, CDON, CDPF1, CDR2L, CDRT15P3, CDRT7, CDS1, CDS2, CDV3, CDX1, CDX4, CDYL2, CEACAM1, CEACAM3,
CEACAM5, CEACAM6, CEACAM8, CEBPA, CEBPB, CEBPD, CEBPE, CEBPG, CELF1, CELF5, CELSR1, CELSR3, CEMIP, CEMP1, CENATAC, CEND1, CENPA, CENPB, CENPBD1P, CENPE, CENPF, CENPL, CENPM, CENPN, CENPO,
CENPP, CENPS, CENPS-CORT, CENPV, CEP104, CEP112, CEP120, CEP126, CEP135, CEP152, CEP162, CEP170B, CEP19, CEP192, CEP350, CEP55, CEP57, CEP57L1, CEP63, CEP70, CEP76, CEP85, CEP95, CERCAM, CERK,
CERKL, CERS1, CERS2, CERS5, CERS6, CES3, CES4A, CETN2, CETN3, CETN4P, CFAP119, CFAP157, CFAP161, CFAP184, CFAP20, CFAP206, CFAP210, CFAP276, CFAP298, CFAP299, CFAP36, CFAP410, CFAP418, CFAP45, CFAP46,
CFAP52, CFAP58, CFAP61, CFAP68, CFAP69, CFAP77, CFAP90, CFAP97D1, CFD, CFDP1, CFL1, CFL1P1, CFLAR, CFLAR-AS1, CFP, CGB1, CGB2, CGB7, CGGBP1, CGN, CGNL1, CGRRF1, CHAC1, CHAC2, CHAF1A,
CHAMP1, CHCHD10, CHCHD4, CHCHD5, CHCHD6, CHCHD7, CHCT1, CHD1L, CHD2, CHD3, CHD4, CHD5, CHD6, CHD7, CHD8, CHD9, CHDH, CHEK1, CHERP, CHGB, CHKA, CHKB, CHKB-CPT1B, CHLSN, CHMP1A,
CHMP1B, CHMP2A, CHMP3, CHMP4A, CHMP4C, CHMP5, CHMP6, CHN2, CHP1, CHPF, CHRAC1, CHRM1, CHRM4, CHRNA1, CHRNA3, CHRNA5, CHRNA7, CHRNB4, CHRND, CHRNE, CHST11, CHST12, CHST13, CHST14, CHST15,
CHST2, CHST3, CHST7, CHSY1, CHSY3, CHTF18, CHUK, CIAO1, CIAPIN1, CIART, CIB1, CIB2, CIC, CIDEB, CIDECP1, CILP, CIMIP2C, CIMIP5, CIMIP6, CIROZ, CIRSR, CISD1, CISD3, CISH, CITED1,
CITED2, CITED4, CIZ1, CKAP2L, CKAP4, CKAP5, CKB, CKLF, CKLF-CMTM1, CKS1B, CLASP1, CLASP2, CLBA1, CLCF1, CLCN2, CLCN3, CLDN1, CLDN11, CLDN17, CLDN2, CLDN23, CLDN25, CLDN5, CLDN6, CLDN7,
CLDN9, CLEC11A, CLEC12B, CLEC16A, CLGN, CLIC4, CLINT1, CLIP1, CLK2, CLMN, CLN3, CLN5, CLN6, CLOCK, CLPB, CLPTM1, CLPTM1L, CLSPN, CLSTN1, CLSTN2, CLTA, CLTB, CLTC, CLU, CLUHP3,
CLUL1, CLYBL, CMC2, CMIP, CMKLR1, CMPK1, CMPK2, CMSS1, CMTM2, CMTM3, CMTM4, CMTM7, CMTM8, CMTR1, CMTR2, CNBP, CNDP2, CNEP1R1, CNIH1, CNIH3, CNIH4, CNKSR1, CNKSR3, CNN3, CNNM1,
CNNM2, CNNM3, CNNM4, CNOT10, CNOT11, CNOT2, CNOT3, CNOT4, CNOT6, CNOT6L, CNOT7, CNOT8, CNPPD1, CNPY1, CNPY2, CNPY4, CNR1, CNRIP1, CNST, CNTD1, CNTFR, CNTN5, CNTNAP1, CNTNAP3B, CNTROB,
COA1, COA3, COA4, COA5, COBL, COBLL1, COCH, COG1, COG2, COG3, COG6, COG8, COIL, COL11A1, COL12A1, COL13A1, COL14A1, COL16A1, COL19A1, COL1A1, COL1A2, COL20A1, COL21A1, COL22A1, COL23A1,
COL26A1, COL27A1, COL2A1, COL4A1, COL4A2, COL5A1, COL6A4P1, COL8A1, COL8A2, COL9A2, COLCA1, COLGALT1, COMMD2, COMMD6, COMMD8, COMT, COMTD1, COPA, COPRS, COPS3, COPS4, COPS5, COPS7B, COPS8, COPZ1,
COPZ2, COQ10A, COQ10B, COQ2, COQ4, COQ5, COQ6, COQ8B, COQ9, CORIN, CORO1C, CORO2A, CORO2B, CORO7, CORO7-PAM16, COX11, COX14, COX15, COX18, COX19, COX20, COX4I1, COX5B, COX6A1, COX6C,
COX7A2L, COX7B, COX8A, COXFA4L3, CPA1, CPAP, CPD, CPE, CPEB1, CPEB2, CPEB3, CPED1, CPLANE1, CPNE1, CPNE2, CPNE3, CPNE4, CPNE5, CPNE7, CPNE8, CPQ, CPS1-IT1, CPSF1, CPSF3, CPSF4,
CPSF7, CPT1A, CPT1B, CPT1C, CPT2, CPZ, CR2, CRABP2, CRACR2A, CRADD, CRAMP1, CRAT, CRB2, CRBN, CRCP, CRCT1, CREB1, CREB3, CREB3L1, CREB3L2, CREB3L4, CREB5, CREBBP, CREBL2, CREBRF,
CREBZF, CREG1, CREG2, CRELD1, CREM, CRH, CRIM1, CRIP1, CRIP3, CRIPT, CRISPLD1, CRK, CRKL, CRLF3, CRLS1, CRMA, CRNDE, CROCC, CROT, CRTAC1, CRTAP, CRTC3, CRY1, CRY2, CRYBA2,
CRYBB2P1, CRYBG1, CRYGN, CRYM, CRYZ, CSAD, CSDC2, CSDE1, CSE1L, CSF3, CSHL1, CSK, CSMD3, CSNK1A1, CSNK1G1, CSNK1G2, CSNK2A2, CSPP1, CSRNP1, CSRNP2, CSRP1, CSRP2, CST6, CST9, CSTA,
CSTB, CSTF1, CSTF2, CSTF3, CT45A6, CT62, CTBP2, CTC1, CTCF, CTCFL, CTDNEP1, CTDP1, CTDSP1, CTDSP2, CTDSPL2, CTHRC1, CTIF, CTNNA1, CTNNA2, CTNNA3, CTNNB1, CTNNBIP1, CTNS, CTPS1, CTPS2,
CTR9, CTRL, CTSA, CTSB, CTSC, CTSD, CTSH, CTSL, CTSO, CTTN, CTTNBP2, CTTNBP2NL, CTU1, CTXN1, CUEDC2, CUL1, CUL3, CUL4A, CUL5, CUL7, CUTA, CUTC, CUX1, CUX2, CWC27,
CWF19L2, CWH43, CX3CL1, CXADR, CXCL1, CXCL12, CXCL14, CXCL16, CXCL17, CXCL2, CXCL3, CXCL5, CXCR1, CXCR4, CXCR5, CXorf58, CXorf66, CXXC1, CXXC5, CYB561, CYB561D1, CYB561D2, CYB5A, CYB5D1, CYB5R1,
CYB5R4, CYBC1, CYC1, CYFIP1, CYFIP2, CYP11A1, CYP1A1, CYP1B1, CYP20A1, CYP26A1, CYP26C1, CYP27B1, CYP2A6, CYP2R1, CYP2U1, CYP39A1, CYP3A5, CYP3A7, CYP46A1, CYP4V2, CYP51A1, CYP7B1, CYREN, CYSTM1, CYTH2,
CYTH3, CYTH4, CZIB, D2HGDH, DAAM1, DAAM2, DAB2, DACH1, DACT1, DACT3, DAD1, DAG1, DAGLA, DALRD3, DANCR, DAPK1, DAPK2, DAPK3, DARS2, DAZAP1, DAZAP2, DBF4, DBIL5P, DBNDD1, DBNDD2,
DBP, DCAF10, DCAF12, DCAF13, DCAF15, DCAF17, DCAF4, DCAF5, DCAF6, DCBLD1, DCBLD2, DCC, DCK, DCLK2, DCLK3, DCLRE1A, DCLRE1B, DCLRE1C, DCP1B, DCST1, DCST2, DCTD, DCTN1, DCTN2, DCTN4,
DCTN6, DCTPP1, DCUN1D2, DCUN1D3, DCUN1D4, DCXR, DDAH1, DDAH2, DDB2, DDHD1, DDHD2, DDIAS, DDIT3, DDIT4, DDN, DDOST, DDRGK1, DDX1, DDX10, DDX11, DDX11L10, DDX17, DDX18, DDX19B, DDX20,
DDX21, DDX23, DDX27, DDX28, DDX39A, DDX3X, DDX41, DDX42, DDX46, DDX47, DDX5, DDX50, DDX51, DDX54, DDX55, DDX6, DDX60, DEAF1, DECR1, DECR2, DEDD, DEDD2, DEF6, DEF8, DEFB1,
DEFB121, DEFB132, DEK, DENND1B, DENND1C, DENND2C, DENND3, DENND4B, DENND5A, DENND5B, DENND6B, DENR, DEPDC1, DEPDC1B, DEPP1, DEPTOR, DERA, DERL3, DES, DESI1, DESI2, DET1, DEXI, DFFB, DGAT1,
DGAT2, DGCR2, DGCR5, DGCR6, DGKA, DGKD, DGKE, DGKH, DHCR24, DHFR, DHODH, DHPS, DHRS1, DHRS11, DHRS12, DHRS13, DHRS3, DHRS4, DHRS4-AS1, DHRS4L1, DHRS7, DHRS7B, DHTKD1, DHX15, DHX29,
DHX33, DHX34, DIPK2A, DMAC2, DMAC2L, DNAAF9, DNAI7, DOCK8-AS1, DRC12, DRC2, EMSY, EOLA2, EPCIP-AS1, EPOP, ESS2, FAAP100, FAM174C, FAM194C, FAM241A, FAM241B, FIMP1, FMC1, FYB2, GOLM2, GON7,
GPAT4, GRK2, GRK3, GSDME, HAPSTR1, HDHD5, HDHD5-AS1, HDIP1, HOATZ, HPF1, HROB, IFT38, INAVA, INTS13, INTS15, INTS6L, IRX2-DT, JHY, KCNJ5-AS1, KICS2, KNL1, KYAT1, LIAT1, LINC01621, LINC02210,
LINC02870, LINC02875, LINC02908, LINC02913, LINC03040, LTAP1, MACIR, MAIP1, MAPDA, METTL26, MICOS13, MIR1915HG, MIR646HG, MISO1, MIX23, MOSMO, MRNIP, MTNAP1, MTRES1, MTRFR, MYG1, NCBP3, NDUFAF8, NKAPD1, NOCT,
ODAD1, ODAD3, ODR4, PAK6-AS1, PCOTH, PGCKA1, PIERCE1, PJVK, POLR1G, POPDC1, POPDC1-AS1, POU2AF3, PRMT2IP, PRXL2C, QTGAL, RAB5IF, RBIS, REX1BD, RIGI, RIOX1, RMC1, RNF32-DT, RRM2, RTL10, RTRAF,
SAXO5, SGF29, SLIRP-OT1, SMIM29, SNHG28, SNHG32, SOFU1, SPACDR, SPMIP4, SPOUT1, SPRING1, STMP1, STUM, TEDC1, TEX55, TLE5, TMEM121B, TMEM250, TMEM266, TMEM267, TMEM268, TOP6BL, TRAPPC14, TRIR, TRMO,
TSPOAP1, UQCC4, UQCC6, VMA22, VPS35L, VSIR, WHRN, XTBD1, YJU2, YWHAH-AS1, ZFTA, ZFTRAF1, ZNF22-AS1
